Organism: Homo sapiens
Source: GeneSigDB
Tissue: Thyroid
Study organism: Human
Platform: affy_U133_X3P
Source paper: PMID 19047894, Table2a1

Genes (10):
KIF25, RBBP6, TFDP2, CDC27, CLASP1, PPM1D, SGO2, PARD3, DLG5, KMT2A

Signature: Thyroid_Amin09_10genes
TABLE 2a. Highly Represented Gene Ontology Functional Terms in the Differential Expression Profiles of Thyroid-like Renal Cell Carcinoma Overexpressed in thyroid-like vs. clear cell and chromophobe renal cell carcinoma GO:0007049 (cell cycle)  overexpressed genes  P=0.0266
